CENPE (Homo sapiens): relations recorded in MSigDB transcription factor motif sets

CENPE has its expression controlled by ATF1; ATF2; ATF3; ATF4; CREB1; JUN.